Organism: Homo sapiens
Source: Enrichr library Rummagene kinases
Set type: gene sets mined from supplementary tables of open-access papers
Resource: https://rummagene.com/

Genes (54):
PRSS50 CCKBR OR51E1 IL6 CDK17 ABCC9 ZNF462 CTAGE15 CD160 SCN2A UBE2E2 RERG OSBPL7 PLEC DLG1 GRM7 STK38L PDLIM5 SLX4IP ATAD5 MECR SNX6 PIAS1 WDR90 ZSCAN2
CTBP2 FOXK1 IGFBP7 HAS3 CTAGE6 SLC30A10 LRRC69 SORBS3 COL15A1 CTAGE9 PGR H1-7 KCNQ5 SLCO3A1 OPRM1 APOE COLEC11 CTAGE8 MIA2 STEAP2 GTF2I CTAGE4 AUTS2 PCDH17 TMEM107
MORC3 POLD3 ACTBL2 CTAGE1

Gene set: PMC9091241-41598 2022 11720 MOESM2 ESM.docx-73-ZAP70 ZAP70
Study: PMC9091241
